GO term: organic acid:sodium symporter activity
Species: Canis lupus familiaris
Database: Gene Ontology annotations
Description: Enables the transfer of a solute or solutes from one side of a membrane to the other according to the reaction: organic acid(out) + Na+(out) = organic acid(in) + Na+(in).
Identifier: GO:0005343
Parent terms: is a solute:sodium symporter activity
Child terms with annotated genes: proline:sodium symporter activity (3); gamma-aminobutyric acid:sodium:chloride symporter activity (6); taurine:sodium symporter activity (2); bile acid:sodium symporter activity (5); L-ascorbate:sodium symporter activity (1); glycine:sodium symporter activity (1); alanine:sodium symporter activity (2); branched-chain amino acid:sodium symporter activity (2); sodium:dicarboxylate symporter activity (8); monocarboxylate:sodium symporter activity (2)
Aspect: molecular function
Evidence codes: IBA biological aspect of ancestor; IEA electronic annotation

Genes annotated directly (4):
- SLC5A12 (solute carrier family 5 member 12): enables, IBA
- SLC13A5 (solute carrier family 13 member 5): enables, IEA
- SLC5A5 (solute carrier family 5 member 5): enables, IBA
- SLC5A8 (solute carrier family 5 member 8): enables, IBA; IEA

Further genes annotated to more specific terms (26):
SLC10A1, SLC10A2, SLC10A3, SLC10A4, SLC10A6, SLC13A2, SLC13A3, SLC1A1, SLC1A2, SLC1A3, SLC1A6, SLC1A7, SLC23A1, SLC38A4, SLC38A7, SLC6A1, SLC6A11, SLC6A12, SLC6A13, SLC6A14, SLC6A15, SLC6A20, SLC6A5, SLC6A6, SLC6A7,
SLC6A8
